Organism: Rattus norvegicus
Source: MSigDB C2, Enrichment Map gene sets
Note: members projected from human orthologs

Genes (24):
- Hras (HRas proto-oncogene, GTPase)
- Rela (RELA proto-oncogene, NF-kB subunit)
- Cdk4 (cyclin-dependent kinase 4)
- Ccnd1 (cyclin D1)
- Ikbkg (inhibitor of nuclear factor kappa B kinase regulatory subunit gamma)
- Akt1 (AKT serine/threonine kinase 1)
- Mapk3 (mitogen activated protein kinase 3)
- Nfkb1 (nuclear factor kappa B subunit 1)
- Rhoa (ras homolog family member A)
- Nfkbia (NFKB inhibitor alpha)
- Rb1 (RB transcriptional corepressor 1)
- Rac1 (Rac family small GTPase 1)
- Mapk1 (mitogen activated protein kinase 1)
- Cdkn1a (cyclin-dependent kinase inhibitor 1A)
- Ikbkb (inhibitor of nuclear factor kappa B kinase subunit beta)
- Cdk6 (cyclin-dependent kinase 6)
- Chuk (component of inhibitor of nuclear factor kappa B kinase complex)
- Cdkn1b (cyclin-dependent kinase inhibitor 1B)
- Pak1 (p21 (RAC1) activated kinase 1)
- Cdk2 (cyclin dependent kinase 2)
- Ccne1 (cyclin E1)
- Pik3r1 (phosphoinositide-3-kinase regulatory subunit 1)
- Raf1 (Raf-1 proto-oncogene, serine/threonine kinase)
- E2f1 (E2F transcription factor 1)

Pathway: BIOCARTA_RACCYCD_PATHWAY
